Relations of Homo sapiens HADHB in curated interaction databases, through Pathway Commons

HADHB interacts with ABHD10 (BioGRID) [PMID 33961781]; ACE2 (BioGRID) [PMID 36057605]; ACIN1 (BioGRID) [PMID 35831314]; ACTB (BioGRID) [PMID 31536960]; ACTN4 (BioGRID) [PMID 31536960]; ADRB2 (BioGRID) [PMID 23798571]; AGPS (BioGRID) [PMID 31536960]; AGR2 (BioGRID) [PMID 30575818]; AHCY (IntAct) [PMID 28877994]; AKTIP (BioGRID) [PMID 27512140]; ALK (IntAct/BioGRID) [PMID 35384245]; ANKRD34C (BioGRID) [PMID 31536960]; ANLN (BioGRID) [PMID 31586073]; ANXA7 (IntAct/BioGRID) [PMID 21900206]; AP3B2 (BioGRID) [PMID 31536960]; APOE (BioGRID) [PMID 31536960]; APOL2 (BioGRID) [PMID 31536960]; APP (IntAct/HPRD) [PMID 11430884, 30664241]; ARHGAP36 (BioGRID) [PMID 32203420]; ARHGAP9 (BioGRID) [PMID 32203420]; ARL6IP5 (BioGRID) [PMID 31536960]; ASIC2 (BioGRID) [PMID 33961781]; ASPH (BioGRID) [PMID 31536960]; ATAD3A (IntAct) [PMID 22453275]; ATF2 (IntAct/BioGRID) [PMID 22304920].
HADHB interacts with ATG101 (IntAct/BioGRID) [PMID 20562859]; ATP1A1 (BioGRID) [PMID 26344197, 31536960, 35681168]; ATP1B1 (BioGRID) [PMID 26344197]; ATP2A1 (BioGRID) [PMID 33961781]; ATP2B1 (BioGRID) [PMID 31536960]; ATP5F1A (BioGRID) [PMID 31536960]; ATP5F1B (BioGRID) [PMID 31536960]; ATP5F1C (BioGRID) [PMID 31536960]; ATP5MG (BioGRID) [PMID 31536960]; ATP5MK (BioGRID) [PMID 31536960]; ATP5PO (BioGRID) [PMID 31536960]; ATP6V0C (BioGRID) [PMID 31536960]; ATP6V0D1 (BioGRID) [PMID 31536960]; ATP6V1A (BioGRID) [PMID 31536960]; AURKAIP1 (IntAct/BioGRID) [PMID 29568061]; AXL (IntAct/BioGRID) [PMID 32707033]; B2M (IntAct) [PMID 28169297]; BCKDHA (BioGRID) [PMID 31536960]; BIRC3 (BioGRID) [PMID 30948266]; BRSK1 (IntAct/BioGRID) [PMID 32707033]; BTF3 (BioGRID) [PMID 33644029]; C11orf58 (BioGRID) [PMID 35831314]; C9orf78 (BioGRID) [PMID 35241646]; CALR (BioGRID) [PMID 31536960]; CALU (BioGRID) [PMID 31536960].
HADHB interacts with CAMKV (IntAct/BioGRID) [PMID 32707033]; CANX (IntAct/BioGRID) [PMID 29568061, 31536960]; CAPZB (BioGRID) [PMID 35271311]; CASC3 (BioGRID) [PMID 35831314]; CAVIN2 (BioGRID) [PMID 35831314]; CCL11 (IntAct/BioGRID) [PMID 30021884]; CCR6 (BioGRID) [PMID 33961781]; CD44 (IntAct/BioGRID) [PMID 28514442, 33961781]; CD74 (IntAct/BioGRID) [PMID 30833792]; CDC42 (BioGRID) [PMID 31478661]; CDC7 (IntAct/BioGRID) [PMID 32707033]; CDH1 (IntAct/BioGRID) [PMID 34591612]; CDH5 (IntAct/BioGRID) [PMID 28514442, 33961781]; CDH8 (IntAct/BioGRID) [PMID 28514442, 33961781]; CDK2 (BioGRID) [PMID 21319273]; CDKN1A (IntAct/BioGRID) [PMID 21900206]; CETN3 (BioGRID) [PMID 30251372]; CFDP1 (IntAct/BioGRID) [PMID 24981860]; CFTR (IntAct) [PMID 29924966, 36012204]; CHCHD4 (BioGRID) [PMID 21988832]; CHMP4B (BioGRID) [PMID 31586073]; CIT (BioGRID) [PMID 31586073]; CLEC4D (BioGRID) [PMID 34709727]; CLEC4E (BioGRID) [PMID 34709727]; CNR2 (IntAct/BioGRID) [PMID 31616248].
HADHB interacts with COA3 (BioGRID) [PMID 31536960]; COPS2 (BioGRID) [PMID 35831314]; CORO1C (BioGRID) [PMID 31536960]; COX17 (BioGRID) [PMID 21988832]; COX4I1 (BioGRID) [PMID 31536960]; COX5A (BioGRID) [PMID 31536960]; COX5B (BioGRID) [PMID 31536960]; COX6C (BioGRID) [PMID 31536960]; COX7A2 (BioGRID) [PMID 31536960]; COX7A2L (BioGRID) [PMID 31536960]; COX7C (BioGRID) [PMID 31536960]; COX8A (BioGRID) [PMID 31536960]; CPT1A (BioGRID) [PMID 31536960]; CSNK1G1 (IntAct/BioGRID) [PMID 32707033]; CSNK1G2 (IntAct/BioGRID) [PMID 32707033]; CSNK2A2 (IntAct/BioGRID) [PMID 23455922, 32707033]; CTCF (BioGRID) [PMID 35831314]; CTSL (BioGRID) [PMID 34709727]; CTTN (IntAct) [PMID 28877994]; CUL3 (BioGRID) [PMID 35563538]; CUL7 (BioGRID) [PMID 24711643]; CXCR4 (BioGRID) [PMID 33961781]; CXCR6 (BioGRID) [PMID 30021884]; CYB5R1 (BioGRID) [PMID 31536960]; CYB5R3 (BioGRID) [PMID 31536960].
HADHB interacts with CYC1 (BioGRID) [PMID 31536960]; CYLD (BioGRID) [PMID 27591049]; DAXX (BioGRID) [PMID 35831314]; DCAF6 (BioGRID) [PMID 35831314]; DCPS (BioGRID) [PMID 29478914]; DDA1 (BioGRID) [PMID 20562859]; DDB1 (BioGRID) [PMID 35271311]; DDOST (BioGRID) [PMID 26344197, 31536960]; DDR2 (IntAct/BioGRID) [PMID 35384245]; DDRGK1 (BioGRID) [PMID 32807901]; DDX17 (BioGRID) [PMID 34133714]; DDX60 (IntAct/BioGRID) [PMID 30833792]; DES (BioGRID) [PMID 22939629]; DIPK2A (IntAct) [PMID 29666759]; DNAH8 (BioGRID) [PMID 31536960]; DNAJA1 (BioGRID) [PMID 35831314]; DNAJC1 (BioGRID) [PMID 33957083]; DNAJC10 (BioGRID) [PMID 31536960]; DNAJC19 (BioGRID) [PMID 33957083]; DNAJC25 (BioGRID) [PMID 33957083]; DNM1L (IntAct) [PMID 30914652]; DOT1L (BioGRID) [PMID 35850772]; DUX1 (IntAct) [PMID 26816005]; DVL2 (BioGRID) [PMID 36398662]; DYM (BioGRID) [PMID 33961781].
HADHB interacts with DYNLL1 (BioGRID) [PMID 34133714]; ECT2 (BioGRID) [PMID 31586073]; EDIL3 (BioGRID) [PMID 31536960]; EFTUD2 (BioGRID) [PMID 28515276]; EGFR (BioGRID) [PMID 24797263]; EGLN3 (BioGRID) [PMID 26972000]; EIF3H (BioGRID) [PMID 32269044]; ELOA (IntAct/BioGRID) [PMID 30021884]; EMC2 (BioGRID) [PMID 27342126, 31536960]; EP300 (BioGRID) [PMID 33742100]; ERP29 (BioGRID) [PMID 31536960]; ESR2 (BioGRID) [PMID 29509190]; ESYT1 (BioGRID) [PMID 31536960]; EZH2 (BioGRID) [PMID 36517590]; EZR (BioGRID) [PMID 31536960]; FAM20C (BioGRID) [PMID 32149426]; FANCD2 (BioGRID) [PMID 31180492]; FASTKD3 (IntAct) [PMID 20869947]; FBP1 (BioGRID) [PMID 32041737]; FBXO6 (BioGRID) [PMID 22268729]; FGD5 (BioGRID) [PMID 33762435]; FGFR1 (IntAct/BioGRID) [PMID 35384245]; FGFR2 (IntAct/BioGRID) [PMID 35384245]; FGFR3 (IntAct/BioGRID) [PMID 35384245]; FGFR4 (IntAct/BioGRID) [PMID 35384245].
HADHB interacts with FHIP2B (IntAct) [PMID 34882091]; FNBP1 (BioGRID) [PMID 35831314]; FNDC3A (BioGRID) [PMID 32963011]; FURIN (BioGRID) [PMID 34709727]; FZR1 (BioGRID) [PMID 33306668]; GABARAP (IntAct) [PMID 20562859]; GABARAPL1 (IntAct/BioGRID) [PMID 20562859]; GABARAPL2 (IntAct/BioGRID) [PMID 20562859]; GALNT2 (BioGRID) [PMID 31536960]; GANAB (BioGRID) [PMID 31536960]; GNAI2 (BioGRID) [PMID 31536960]; GNB1 (BioGRID) [PMID 31536960]; GNB2 (BioGRID) [PMID 31536960, 37689310]; GNG5 (BioGRID) [PMID 31536960]; GPC1 (IntAct/BioGRID) [PMID 28514442, 33961781]; GPS1 (BioGRID) [PMID 35831314]; GRB2 (IntAct) [PMID 12577067]; GRB7 (IntAct/BioGRID) [PMID 21900206]; GRK5 (BioGRID) [PMID 22952844]; GSK3B (IntAct/BioGRID) [PMID 29568061]; H3-3A (BioGRID) [PMID 35831314]; H3-3B (BioGRID) [PMID 35831314]; H4C1 (BioGRID) [PMID 30804502]; H4C11 (BioGRID) [PMID 30804502]; H4C12 (BioGRID) [PMID 30804502].
HADHB interacts with H4C13 (BioGRID) [PMID 30804502]; H4C14 (BioGRID) [PMID 30804502]; H4C15 (BioGRID) [PMID 30804502]; H4C16 (BioGRID) [PMID 30804502]; H4C2 (BioGRID) [PMID 30804502]; H4C3 (BioGRID) [PMID 30804502]; H4C4 (BioGRID) [PMID 30804502]; H4C5 (BioGRID) [PMID 30804502]; H4C6 (BioGRID) [PMID 30804502]; H4C8 (BioGRID) [PMID 30804502]; H4C9 (BioGRID) [PMID 30804502]; HADHA (IntAct/BioGRID) [PMID 22939629, 24981860, 26344197, 28514442, 30850536, 31536960 and 2 more]; HDAC6 (BioGRID) [PMID 35676659]; HEATR3 (BioGRID) [PMID 33961781]; HLA-A (BioGRID) [PMID 31536960]; HNF4A (BIND) [PMID 14988562]; HNRNPD (BioGRID) [PMID 31536960]; HSD17B10 (BioGRID) [PMID 22496890]; HSP90AB1 (BioGRID) [PMID 22939629]; HSP90B1 (BioGRID) [PMID 31536960]; HSPA5 (BioGRID) [PMID 31536960]; HSPA9 (BioGRID) [PMID 31536960]; HSPB2 (IntAct/BioGRID) [PMID 26465331]; HSPD1 (IntAct/BioGRID) [PMID 29568061]; HUWE1 (BioGRID) [PMID 25147182].
HADHB interacts with ICAM1 (BioGRID) [PMID 31536960]; IFITM1 (BioGRID) [PMID 34709727]; IFITM3 (BioGRID) [PMID 34709727]; IGSF8 (BioGRID) [PMID 26186194]; IL7R (BioGRID) [PMID 33961781]; IMMT (BioGRID) [PMID 31536960]; INS (BioGRID) [PMID 32457219]; IPO9 (BioGRID) [PMID 33961781]; IQCB1 (IntAct/BioGRID) [PMID 21565611]; ITFG1 (BioGRID) [PMID 25437307]; ITGB1 (BioGRID) [PMID 31536960]; JUN (IntAct) [PMID 25609649]; KCNA6 (BioGRID) [PMID 26186194]; KIF14 (BioGRID) [PMID 31586073]; KIF20A (BioGRID) [PMID 31586073]; KIF23 (BioGRID) [PMID 31586073]; KPNA3 (BioGRID) [PMID 35831314]; KPNB1 (IntAct/BioGRID) [PMID 26496610]; LAMTOR1 (BioGRID) [PMID 31536960]; LARP7 (BioGRID) [PMID 29845934]; LEO1 (BioGRID) [PMID 20305087]; LGALS1 (BioGRID) [PMID 33961781]; LMBR1L (BioGRID) [PMID 31073040]; LRPPRC (BioGRID) [PMID 31536960]; LRRC46 (IntAct/BioGRID) [PMID 26186194, 28514442, 33961781].
HADHB interacts with LRRC59 (BioGRID) [PMID 31536960]; LRRFIP1 (BioGRID) [PMID 35831314]; LRRK2 (IntAct) [PMID 31046837]; MALSU1 (BioGRID) [PMID 33961781]; MAP1B (BioGRID) [PMID 35831314]; MAP1LC3A (IntAct/BioGRID) [PMID 20562859]; MAP1LC3B (IntAct/BioGRID) [PMID 20562859]; MAP1LC3C (IntAct) [PMID 20562859]; MAP3K1 (IntAct) [PMID 14743216]; MAP4 (BioGRID) [PMID 35831314]; MAPT (IntAct) [PMID 35063084]; MAX (BIND) [PMID 12808131]; MCM2 (BioGRID) [PMID 25963833]; MED23 (IntAct/BioGRID) [PMID 25281560]; MED4 (IntAct/BioGRID) [PMID 25281560]; MEN1 (BioGRID) [PMID 35850772]; MEPCE (BioGRID) [PMID 29845934]; MEX3C (IntAct) [PMID 22863774]; MFGE8 (BioGRID) [PMID 31536960]; MGST1 (BioGRID) [PMID 31536960]; MGST3 (BioGRID) [PMID 31536960]; MINK1 (IntAct/BioGRID) [PMID 32640226, 32707033]; MKI67 (IntAct/BioGRID) [PMID 26949251]; MLEC (BioGRID) [PMID 31536960]; MME (BioGRID) [PMID 31536960].
HADHB interacts with MMGT1 (BioGRID) [PMID 31536960]; MOGS (BioGRID) [PMID 31536960]; MRPS22 (BioGRID) [PMID 35831314]; MRPS7 (BioGRID) [PMID 24981860]; MT-CO2 (BioGRID) [PMID 31536960]; MTCH2 (BioGRID) [PMID 31536960]; MTIF2 (BioGRID) [PMID 32877691]; MTNAP1 (IntAct/BioGRID) [PMID 28514442, 32877691, 33961781]; MYC (BIND/IntAct/BioGRID) [PMID 12808131, 17314511, 21150319, 26496610, 29467282, 35013218 and 1 more]; MYCN (BioGRID) [PMID 35013218]; MYL12A (BioGRID) [PMID 31536960]; NAF1 (IntAct/BioGRID) [PMID 26496610]; NAP1L1 (BioGRID) [PMID 31536960]; NAPA (IntAct) [PMID 28877994]; NAPG (IntAct) [PMID 28877994]; NCBP3 (IntAct) [PMID 32960270]; NDUFA3 (BioGRID) [PMID 31536960]; NDUFA4 (BioGRID) [PMID 31536960]; NDUFA5 (BioGRID) [PMID 31536960]; NDUFA8 (BioGRID) [PMID 31536960]; NDUFA9 (BioGRID) [PMID 31536960]; NDUFB10 (BioGRID) [PMID 31536960]; NDUFB9 (BioGRID) [PMID 31536960]; NDUFS1 (BioGRID) [PMID 31536960]; NDUFS2 (BioGRID) [PMID 31536960].
HADHB interacts with NDUFS3 (BioGRID) [PMID 31536960]; NDUFS5 (BioGRID) [PMID 31536960]; NDUFS7 (BioGRID) [PMID 31536960]; NDUFS8 (BioGRID) [PMID 31536960]; NDUFV1 (BioGRID) [PMID 31536960]; NEK11 (BioGRID) [PMID 31536960]; NEMF (IntAct/BioGRID) [PMID 30021884]; NES (IntAct/BioGRID) [PMID 26496610]; NFKB2 (IntAct) [PMID 14743216]; NIPSNAP1 (BioGRID) [PMID 31536960]; NIPSNAP2 (BioGRID) [PMID 31536960]; NIT1 (BioGRID) [PMID 33961781]; NR2C2 (BioGRID) [PMID 30463901]; NR3C1 (BioGRID) [PMID 35124280]; NTRK1 (BioGRID) [PMID 25921289]; NTRK3 (IntAct/BioGRID) [PMID 32707033]; NUPR1 (BioGRID) [PMID 32780723]; OGDH (BioGRID) [PMID 31536960]; OPA1 (BioGRID) [PMID 22939629]; P2RY6 (IntAct/BioGRID) [PMID 30833792]; PAN2 (BioGRID) [PMID 23398456]; PCCB (BioGRID) [PMID 31536960]; PCYOX1 (BioGRID) [PMID 31536960]; PDHA1 (BioGRID) [PMID 31536960]; PDHB (BioGRID) [PMID 31536960].
HADHB interacts with PDIA3 (BioGRID) [PMID 31536960]; PDPK1 (IntAct/BioGRID) [PMID 31980649, 32707033]; PEX19 (BioGRID) [PMID 26186194, 33961781]; PFKP (BioGRID) [PMID 35831314]; PGRMC2 (BioGRID) [PMID 31536960]; PHAX (BioGRID) [PMID 35831314]; PHB1 (BioGRID) [PMID 31536960]; PHB2 (BioGRID) [PMID 31536960]; PHF8 (BioGRID) [PMID 31536960]; PHGDH (IntAct) [PMID 28877994]; PKMYT1 (IntAct/BioGRID) [PMID 32707033]; PLEKHA4 (BioGRID) [PMID 31091453]; PLEKHA7 (IntAct) [PMID 28877994]; PLEKHG4 (IntAct/BioGRID) [PMID 32203420]; PLEKHG6 (BioGRID) [PMID 32203420]; PLOD1 (BioGRID) [PMID 31536960]; PLOD3 (BioGRID) [PMID 31536960]; PML (BioGRID) [PMID 31536960]; POMK (IntAct/BioGRID) [PMID 32707033]; POTEF (BioGRID) [PMID 31536960]; POTEI (IntAct/BioGRID) [PMID 28514442, 33961781]; PPM1G (BioGRID) [PMID 35831314]; PPP1CA (IntAct) [PMID 25593058]; PPP1R15A (IntAct) [PMID 29109149]; PPP1R9B (BioGRID) [PMID 34591612].
HADHB interacts with PPP6R1 (IntAct/BioGRID) [PMID 24255178]; PPP6R3 (BioGRID) [PMID 35831314]; PRDX3 (BioGRID) [PMID 31536960]; PRKCZ (IntAct/BioGRID) [PMID 31980649, 32707033]; PRKN (BioGRID) [PMID 24244333, 35256949, 35509820]; PRMT1 (BioGRID) [PMID 34728620]; PRNP (BioGRID) [PMID 36543142]; PSKH2 (IntAct/BioGRID) [PMID 32707033]; PSMA3 (BioGRID) [PMID 22079093]; PTGES2 (BioGRID) [PMID 31536960]; PTMA (BioGRID) [PMID 31536960]; PTPRD (IntAct/BioGRID) [PMID 27880917]; RAB1A (BioGRID) [PMID 31536960]; RAB5IF (BioGRID) [PMID 31536960]; RAB6A (BioGRID) [PMID 31536960]; RAB7A (BioGRID) [PMID 31536960]; RAC1 (BioGRID) [PMID 31536960]; RAF1 (BioGRID) [PMID 36244648]; RALA (BioGRID) [PMID 31536960]; RALB (IntAct/BioGRID) [PMID 31980649]; RALY (BioGRID) [PMID 31536960]; RANBP9 (BioGRID) [PMID 35833506]; RBM39 (BioGRID) [PMID 28302793]; RCC1 (IntAct/BioGRID) [PMID 21900206]; RCHY1 (BioGRID) [PMID 34091597].
HADHB interacts with RECQL4 (BioGRID) [PMID 29229926]; REL (BioGRID) [PMID 27609421]; RELL2 (IntAct/BioGRID) [PMID 28514442, 33961781]; REPIN1 (BioGRID) [PMID 24981860]; REXO4 (BioGRID) [PMID 24981860]; RFC5 (BioGRID) [PMID 31536960]; RHOG (BioGRID) [PMID 31871319]; RIPK2 (IntAct) [PMID 14743216]; RIPK4 (IntAct/BioGRID) [PMID 26972000]; RNASEL (IntAct/BioGRID) [PMID 32707033]; RNF8 (BioGRID) [PMID 35831895]; RO60 (BioGRID) [PMID 35831314]; RPL35 (BioGRID) [PMID 24981860]; RPL7L1 (BioGRID) [PMID 24981860]; RPLP0P6 (BioGRID) [PMID 31536960]; RPN1 (IntAct/BioGRID) [PMID 28877994, 31536960]; RPN2 (BioGRID) [PMID 31536960]; RPRD1B (IntAct) [PMID 28877994]; RPS3A (BioGRID) [PMID 35831314]; RPS6 (IntAct/BioGRID) [PMID 29568061]; RPS8 (BioGRID) [PMID 22939629]; RPSA (IntAct) [PMID 28877994]; RRBP1 (IntAct/BioGRID) [PMID 28877994, 31536960]; RSPRY1 (IntAct) [PMID 28877994]; RTF1 (BioGRID) [PMID 20305087].
HADHB interacts with RTN4 (BioGRID) [PMID 31536960]; RUVBL2 (BioGRID) [PMID 35831314]; SAAL1 (BioGRID) [PMID 33961781]; SAFB (IntAct) [PMID 28877994]; SCCPDH (BioGRID) [PMID 31536960]; SDC2 (IntAct/BioGRID) [PMID 28514442, 33961781]; SDC4 (IntAct/BioGRID) [PMID 28877994, 33961781]; SEC13 (IntAct) [PMID 28877994]; SEC22B (BioGRID) [PMID 31536960]; SEC23A (IntAct) [PMID 28877994]; SEC23B (IntAct) [PMID 28877994]; SEC24C (IntAct) [PMID 28877994]; SEH1L (IntAct) [PMID 28877994]; SEMA7A (IntAct) [PMID 28877994]; SEPHS1 (IntAct) [PMID 28877994]; SEPTIN2 (IntAct/BioGRID) [PMID 28877994, 31536960]; SEPTIN7 (IntAct) [PMID 28877994]; SERPINH1 (IntAct) [PMID 28877994]; SET (IntAct/BioGRID) [PMID 24981860, 28877994]; SETD1A (IntAct) [PMID 28877994]; SF1 (IntAct) [PMID 28877994]; SFPQ (IntAct) [PMID 28877994]; SFXN1 (BioGRID) [PMID 31536960]; SGF29 (IntAct) [PMID 28877994]; SGTA (IntAct) [PMID 28877994].
HADHB interacts with SH3GL1 (IntAct) [PMID 28877994]; SH3KBP1 (IntAct) [PMID 28877994]; SHKBP1 (IntAct) [PMID 28877994]; SIPA1L3 (IntAct) [PMID 28877994]; SKI (BioGRID) [PMID 25670202]; SLBP (IntAct) [PMID 28877994]; SLC15A3 (IntAct/BioGRID) [PMID 30833792]; SLC16A11 (IntAct) [PMID 28666119]; SLC25A24 (BioGRID) [PMID 31536960]; SLC25A3 (BioGRID) [PMID 31536960]; SLC39A4 (BioGRID) [PMID 26186194]; SLC3A2 (BioGRID) [PMID 31536960]; SLC4A1 (BioGRID) [PMID 31536960]; SMC4 (BioGRID) [PMID 35831314]; SMN1 (IntAct/BioGRID) [PMID 21900206, 28877994]; SMN2 (IntAct/BioGRID) [PMID 21900206, 28877994]; SMTN (IntAct) [PMID 28877994]; SMU1 (BioGRID) [PMID 37689310]; SNRNP200 (BioGRID) [PMID 35831314]; SNRNP70 (IntAct) [PMID 28877994]; SNW1 (IntAct) [PMID 28877994]; SNX9 (IntAct) [PMID 28877994]; SORBS1 (IntAct) [PMID 28877994]; SORBS2 (IntAct) [PMID 28877994]; SOX15 (IntAct/BioGRID) [PMID 35140242].
HADHB interacts with SPCS2 (BioGRID) [PMID 31536960]; SPINT1 (IntAct) [PMID 28877994]; SPRTN (BioGRID) [PMID 33567341]; SPTAN1 (IntAct) [PMID 28877994]; SPTBN1 (IntAct) [PMID 28877994]; SQSTM1 (IntAct/BioGRID) [PMID 20562859, 26043024, 28877994, 30581152]; SRC (IntAct) [PMID 28877994]; SRF (IntAct) [PMID 35016035]; SRP9 (BioGRID) [PMID 35271311]; SRRM2 (IntAct) [PMID 28877994]; SRRT (IntAct) [PMID 28877994]; SSR1 (IntAct) [PMID 28877994]; SSR4 (BioGRID) [PMID 31536960]; STIP1 (BioGRID) [PMID 33239621]; STOML2 (IntAct/BioGRID) [PMID 28877994, 31536960]; STON2 (IntAct/BioGRID) [PMID 28877994, 31536960]; SUOX (BioGRID) [PMID 21988832]; SYK (IntAct/BioGRID) [PMID 32707033]; SYNDIG1 (BioGRID) [PMID 26186194]; TAF1 (BIND) [PMID 12808131]; TAL1 (IntAct/BioGRID) [PMID 35140242]; TAOK2 (IntAct/BioGRID) [PMID 32707033]; TAX1BP1 (BioGRID) [PMID 33545068]; TBK1 (BioGRID) [PMID 37506885]; TCF7L2 (IntAct/BioGRID) [PMID 30833792].
HADHB interacts with TEX101 (IntAct/BioGRID) [PMID 30097533]; TFAM (BioGRID) [PMID 31536960]; TFCP2 (BioGRID) [PMID 31501420]; THRAP3 (BioGRID) [PMID 35831314]; TIMM8B (BioGRID) [PMID 21988832]; TK1 (IntAct/BioGRID) [PMID 21900206]; TMED10 (BioGRID) [PMID 31536960]; TMED9 (BioGRID) [PMID 31536960]; TMEFF1 (BioGRID) [PMID 26186194]; TMPRSS11B (BioGRID) [PMID 34709727]; TMPRSS2 (BioGRID) [PMID 34709727]; TNNI3K (IntAct/BioGRID/HPRD) [PMID 12721663]; TNPO1 (BioGRID) [PMID 35831314]; TOMM40 (BioGRID) [PMID 31536960]; TOMM5 (BioGRID) [PMID 31536960]; TOP3B (BioGRID) [PMID 34709727]; TOR1AIP2 (BioGRID) [PMID 31536960]; TP53 (BioGRID) [PMID 25144556]; TPTE (IntAct/BioGRID) [PMID 28330616]; TRIM28 (BioGRID) [PMID 29955894]; TRIM67 (BioGRID) [PMID 36215168]; TUBB1 (BioGRID) [PMID 22939629]; TUBG1 (BioGRID) [PMID 23443559]; UBC (BioGRID) [PMID 16196087]; UBE2L6 (BioGRID) [PMID 27684187].
HADHB interacts with UBE2M (BioGRID) [PMID 28581483]; UBE2O (BioGRID) [PMID 34921745, 36273042]; UBQLN2 (BioGRID) [PMID 30442662]; UCHL3 (BioGRID) [PMID 30559450]; UFL1 (BioGRID) [PMID 32807901]; UQCRC1 (BioGRID) [PMID 31536960]; UQCRC2 (BioGRID) [PMID 26344197, 31536960]; UQCRQ (BioGRID) [PMID 31536960]; USP15 (BioGRID) [PMID 35831314]; VARS1 (BioGRID) [PMID 35831314]; VCL (BIND) [PMID 15163412]; VDAC1 (IntAct/BioGRID) [PMID 29128334, 31536960]; VDAC2 (BioGRID) [PMID 31536960]; VDAC3 (BioGRID) [PMID 31536960]; WDR5 (BioGRID) [PMID 33022573]; WWOX (BioGRID) [PMID 30619736]; WWP2 (BioGRID) [PMID 31048545]; XRCC4 (BioGRID) [PMID 35831314]; YAP1 (BioGRID) [PMID 31501420]; YBEY (IntAct/BioGRID) [PMID 28514442, 33961781]; YBX1 (IntAct) [PMID 22118625]; ZBTB18 (IntAct) [PMID 35800763]; ZBTB7A (BioGRID) [PMID 26446488]; ZCCHC10 (BioGRID) [PMID 33961781]; ZDHHC5 (IntAct) [PMID 31402609].
HADHB interacts with ZMPSTE24 (BioGRID) [PMID 31536960]; ZNF746 (BioGRID) [PMID 25315684]; ZNF782 (BioGRID) [PMID 31536960]; ZRANB1 (BioGRID) [PMID 35944360].
HADHB is in a complex with HADHA (IntAct/CORUM) [PMID 8163672, 14681455, 29915090].